Organism: Homo sapiens
Source: Enrichr library CCLE Proteomics 2020
Set type: proteins with high abundance in a cell line or tissue by mass spectrometry
Resource: https://portals.broadinstitute.org/ccle

Genes (653):
A2ML1, AAK1, ABHD6, ACBD7, ACE, ACHE, ACTR1A, ACY3, AFF3, AFMID, AGL, AGPAT5, AHCYL1, AHCYL2, AIRIM, AKR7A2, AKR7A3, ALDH1L1, ALKBH2, ALPG, ALPK2, ALPP, ALS2CL, AMT, ANK1,
ANKS1A, ANO8, ANP32E, ANXA11, AP3B1, AP3M1, AP3M2, APAF1, APEH, ARFIP1, ARHGAP11A, ARHGAP28, ARHGAP4, ARHGAP42, ARHGEF2, ARHGEF37, ARIH1, ARL2, ARMC1, ARMH3, ARPP19, ARPP21, ASXL1, ATAD3B, ATE1,
ATP5F1C, ATP5MG, ATP5MK, ATP5PB, ATP5PO, ATP6V1G1, ATP7B, ATP8B1, ATP8B3, B4GALNT3, BCL2, BCL2L14, BCOR, BET1L, BLMH, BPIFB2, BRMS1, BROX, BUD31, BZW2, C15orf61, C19orf53, C2orf72, C9orf72, CA13,
CALM2, CALML4, CAMK2D, CAPN7, CAPN8, CARD9, CARMIL1, CARMIL2, CARNMT1, CASP3, CBL, CBX7, CCDC137, CCDC43, CCDC77, CCDC88C, CCRL2, CCSER1, CD70, CD81, CDC25B, CDC42EP2, CDHR5, CDK14, CDK18,
CDR2L, CEND1, CENPK, CERT1, CES2, CHD1, CHMP2A, CHUK, CILP2, CKAP2, CLDN18, CLDN4, CLEC3B, CLIC1, CLIC2, CLIC3, CLTC, CLUH, CNN2, CNNM2, CNNM4, CNOT6, COL16A1, COQ4, COQ8A,
COTL1, COX15, COX18, COX6C, COX7C, COXFA4L2, CRACD, CRB3, CREB3L2, CSGALNACT1, CST7, CT45A5, CTAG2, CTDNEP1, CTH, CTIF, CTSE, CXCL3, CYB5R4, CYP4X1, DAB2IP, DACH2, DAGLA, DAPP1, DCAF17,
DCAF8L2, DCLRE1C, DCUN1D1, DCUN1D2, DDX11, DDX19A, DDX19B, DDX6, DGAT1, DGKQ, DHRS2, DHX15, DMTN, DOCK5, DPH1, DPP8, DPYSL2, DRAP1, DTWD2, DUSP4, DYNC2H1, EDRF1, EEF1E1, EEIG1, EEIG2,
EIF3C, EIF3E, EIF4E2, ELMO3, ENOSF1, ENTPD2, ENTPD4, EPB41L4A, EPHA2, EPRS1, ERI1, ERN2, ESRRB, ETFBKMT, ETNK1, EWSR1, F2RL1, FABP2, FABP4, FABP5, FABP6, FAM13A, FAM234A, FAM50B, FAN1,
FANCF, FAU, FBL, FBXL15, FBXL4, FBXO10, FBXO2, FBXO28, FBXO44, FBXW5, FCGBP, FEM1B, FER1L6, FGD4, FMO4, FOXC1, FOXO1, FSAF1, FSD1, FXN, GAGE2A, GAS2L1, GATA4, GCNT3, GDPD1,
GFUS, GIPC2, GLB1L2, GLI4, GLYCTK, GMDS, GMPPB, GNAZ, GNL1, GPRIN2, GPRIN3, GPX1, GRPEL1, GSKIP, GSTM4, GUF1, H1-2, H1-3, H1-4, H1-5, H2AC21, H2AC4, H2AX, H2BC11, HARS2,
HCK, HDAC10, HELB, HEPH, HERC3, HJURP, HLA-DPB1, HMGB1, HMGB2, HMGB3, HMGCS2, HMGN2, HMGN4, HNRNPU, HOXA13, HOXB6, HOXB8, HOXB9, HOXC11, HOXD8, HPSE, HRH1, HSD17B2, HSDL2, HSP90AA1,
HSPA4L, IFFO1, IFIT5, IFITM3, IFRD2, IFT25, IGSF9, IL32, IL33, ING5, INPP1, INTS6L, IP6K1, IPO11, IQGAP2, ISYNA1, ITPK1, KCNQ1, KCTD12, KDELR1, KDELR3, KEAP1, KHDRBS3, KHK, KIF13B,
KIF1C, KIF5B, KLF13, KPNB1, KSR1, KSR2, KYAT3, LAMB4, LANCL1, LARS2, LCK, LCMT1, LETMD1, LIPA, LIPH, LIPT1, LLGL1, LLPH, LONP1, LRRC57, LRRC75A, LSM14A, LTBP4, LYRM2, MAEL,
MAGEC1, MAGOHB, MAK16, MAP2K3, MAP4, MAPK12, MARS1, MAT2B, MCC, MCUB, MDH1, METTL2A, MIF4GD, MOB4, MON1A, MPI, MPST, MRNIP, MRPL21, MRPL45, MRPL55, MRPL9, MRPS11, MRPS12, MT-ATP8,
MTMR10, MTX2, MUC2, MUC6, MYD88, MYO9A, NAA16, NARS1, NDUFAF4, NEIL2, NEK6, NELFE, NEMF, NHLRC2, NIPAL3, NKD2, NLK, NOP58, NRBP2, NRG1, NSUN2, NSUN7, NTHL1, NUCKS1, NUDT18,
NUDT6, NUS1, OARD1, OSBP, OVOL2, OXSR1, PAFAH1B1, PAICS, PANK3, PAQR4, PARD6A, PATL1, PAXX, PCBP4, PCGF1, PCNP, PDE8B, PDIA2, PET100, PEX11G, PFKFB2, PGGHG, PGM2, PHETA1, PI3,
PIEZO2, PIK3AP1, PIK3CA, PIK3CB, PIN1, PITPNB, PITPNM2, PLA2G2A, PLAG1, PLCB3, PLCD3, PLIN4, PMP2, PNMA5, PNPLA2, PNPO, POLH, POLR2F, POLR3G, POTEI, PPA1, PPM1L, PPP1R1B, PPP3CA, PRKCI,
PROM1, PRPF18, PRPF38B, PRR15L, PRSS12, PRSS21, PRXL2B, PSMA1, PSMC1, PSME1, PTAR1, PTBP1, PTDSS1, PTGES3, PTK6, PTPN11, PWP2, QARS, R3HDM4, RAB11FIP3, RAB1C, RABGAP1, RAN, RAP1GAP2, RASA3,
RASSF1, RASSF5, RCAN1, RCC2, REG4, RFX2, RFX3, RHPN2, RIPK3, RNF6, RNFT1, RPF2, RPL10A, RPL14, RPL15, RPL17, RPL19, RPL22L1, RPL23, RPL23A, RPL24, RPL27, RPL3, RPL30, RPL35,
RPL36AL, RPL37, RPL38, RPL4, RPL7, RPL7A, RPL8, RPLP0, RPN2, RPS13, RPS14, RPS19, RPS20, RPS23, RPS25, RPS29, RPS3A, RPS5, RPS6KA1, RPS6KA4, RPS6KB2, RPS7, RPTN, RRM2B, RSAD2,
RSL1D1, RUVBL2, RWDD2B, RXRB, SARAF, SCNN1A, SEC16A, SELENOH, SEMA3B, SEMA3D, SEMA4G, SEMA6D, SERAC1, SERPINA5, SERPINB5, SERPINB6, SFR1, SH3BGRL2, SHFL, SIRAL2, SLAMF6, SLC14A1, SLC25A11, SLC25A33, SLC25A35,
SLC25A5, SLC35A3, SLC35D1, SLC38A5, SLC43A3, SLC4A11, SLC4A4, SLC52A3, SLC67A2, SMDT1, SMG7, SMPD3, SMS, SMYD4, SMYD5, SNAPC5, SNU13, SOCS6, SOD3, SORD, SOWAHB, SOX7, SOX9, SP100, SPAG16,
SPAG17, SPCS2, SPHK1, SPHK2, SPRY1, SPTBN1, SRSF12, SRSF6, ST6GAL1, STARD9, STK32C, STK38L, STMN1, STXBP5L, STXBP6, SULF2, SULT1C2, SULT1E1, SYNCRIP, SYNGR3, SZT2, TBC1D24, TBC1D4, TBC1D9, TBCD,
TBL3, TC2N, TCF25, TENT4B, TFB2M, TGIF2LX, TIGD2, TIMM21, TIMMDC1, TLN2, TLR9, TMA7, TMC6, TMEM126B, TMEM179B, TMEM238, TMEM45B, TNFRSF10C, TNNT2, TNPO3, TOMM20, TPK1, TPPP, TRAF5, TRAPPC1,
TRAPPC5, TRIM15, TRIM2, TRIM35, TRIML2, TRPT1, TSLIG3A, TSNARE1, TTC39B, TUBGCP4, UAP1L1, UBAP2L, UBE4A, UGT1A1, UGT8, UNC13A, UPF1, UPF2, USP14, USP22, USP51, UST, VARS1, VCX3B, VDR,
VPS25, VSIG2, WASHC2C, WDR3, WDR44, WHR1, XPA, XPO7, XPOT, YWHAZ, ZBTB8A, ZCCHC4, ZDHHC14, ZDHHC23, ZFAND3, ZFP36L2, ZMAT3, ZNF264, ZNF418, ZNF513, ZNF536, ZNF580, ZNF652, ZNF672, ZNF701,
ZNF761, ZNF830, ZZEF1

Set: DV90 LUNG TenPx12
